Anser anser: curated Gene Ontology annotations
Source: UniProt-GOA
Evidence codes: IMP mutant phenotype; ISS sequence or structural similarity

amyloid-beta binding (molecular function, GO:0001540)
- TGFB2 (Transforming growth factor beta): enables, ISS

protein homodimerization activity (molecular function, GO:0042803)
- TGFB2: enables, ISS

receptor ligand activity (molecular function, GO:0048018)
- Q804M1 (Somatotropin): enables, ISS

signaling receptor binding (molecular function, GO:0005102)
- TGFB2: enables, ISS

transforming growth factor beta receptor binding (molecular function, GO:0005160)
- TGFB2: enables, ISS

type II transforming growth factor beta receptor binding (molecular function, GO:0005114)
- TGFB2: enables, ISS

type III transforming growth factor beta receptor binding (molecular function, GO:0034714)
- TGFB2: enables, ISS

acute-phase response (biological process, GO:0006953)
- A3DTN3 (Interleukin-1): involved in, ISS

angiogenesis (biological process, GO:0001525)
- A3DTN8 (C-X-C motif chemokine): involved in, ISS (occurs in chorioallantoic membrane)

cardiac epithelial to mesenchymal transition (biological process, GO:0060317)
- TGFB2: involved in, ISS

cardiac muscle cell proliferation (biological process, GO:0060038)
- TGFB2: involved in, ISS

cardioblast differentiation (biological process, GO:0010002)
- TGFB2: involved in, ISS

cell migration (biological process, GO:0016477)
- TGFB2: involved in, ISS

cell morphogenesis (biological process, GO:0000902)
- TGFB2: involved in, ISS

cell-cell junction organization (biological process, GO:0045216)
- TGFB2: involved in, ISS

chemokine production (biological process, GO:0032602)
- A3DTN3: involved in, IMP PMID:17275099

collagen fibril organization (biological process, GO:0030199)
- TGFB2: involved in, ISS

cortisol secretion (biological process, GO:0043400)
- A3DTN3: involved in, ISS

embryonic digestive tract development (biological process, GO:0048566)
- TGFB2: involved in, ISS

epithelial cell differentiation (biological process, GO:0030855)
- TGFB2: acts upstream of, ISS

epithelial to mesenchymal transition (biological process, GO:0001837)
- TGFB2: involved in, ISS

extrinsic apoptotic signaling pathway (biological process, GO:0097191)
- TGFB2: involved in, ISS

eye development (biological process, GO:0001654)
- TGFB2: involved in, ISS

glial cell migration (biological process, GO:0008347)
- TGFB2: involved in, ISS

heart development (biological process, GO:0007507)
- TGFB2: involved in, ISS

heart morphogenesis (biological process, GO:0003007)
- TGFB2: involved in, ISS

lymphocyte chemotaxis (biological process, GO:0048247)
- A3DTN8: involved in, ISS (occurs in chorioallantoic membrane)

mRNA stabilization (biological process, GO:0048255)
- Q4TZY9 (Glucagon / GIP / secretin / VIP family domain-containing protein): involved in, ISS

macrophage chemotaxis (biological process, GO:0048246)
- A3DTN8: involved in, ISS (occurs in chorioallantoic membrane)

monocyte chemotaxis (biological process, GO:0002548)
- A3DTN8: involved in, ISS (occurs in chorioallantoic membrane)

muscle cell proliferation (biological process, GO:0033002)
- MSTN (Growth/differentiation factor 8): involved in, ISS

myofibroblast differentiation (biological process, GO:0036446)
- A3DTN8: involved in, ISS

negative regulation of apoptotic process (biological process, GO:0043066)
- Q804M1: involved in, ISS

negative regulation of cell growth (biological process, GO:0030308)
- TGFB2: involved in, ISS

negative regulation of cell population proliferation (biological process, GO:0008285)
- TGFB2: involved in, ISS

negative regulation of epithelial cell proliferation (biological process, GO:0050680)
- TGFB2: involved in, ISS

negative regulation of fibroblast proliferation (biological process, GO:0048147)
- A3DTN8: involved in, ISS

negative regulation of gene expression (biological process, GO:0010629)
- Q804M1: involved in, ISS

negative regulation of insulin secretion (biological process, GO:0046676)
- Q14WA7 (Insulin-like domain-containing protein): involved in, ISS

negative regulation of macrophage cytokine production (biological process, GO:0010936)
- TGFB2: involved in, ISS

negative regulation of myoblast proliferation (biological process, GO:2000818)
- MSTN: involved in, ISS

negative regulation of satellite cell differentiation (biological process, GO:1902725)
- MSTN: involved in, ISS

negative regulation of skeletal muscle satellite cell proliferation (biological process, GO:1902723)
- MSTN: involved in, ISS

oviduct epithelium development (biological process, GO:0035846)
- Q804M1: involved in, ISS

positive regulation of SMAD protein signal transduction (biological process, GO:0060391)
- TGFB2: involved in, ISS

positive regulation of cardioblast differentiation (biological process, GO:0051891)
- TGFB2: involved in, ISS

positive regulation of cell adhesion mediated by integrin (biological process, GO:0033630)
- TGFB2: involved in, ISS

positive regulation of cell population proliferation (biological process, GO:0008284)
- TGFB2: involved in, ISS

positive regulation of epithelial cell migration (biological process, GO:0010634)
- TGFB2: involved in, ISS

positive regulation of epithelial to mesenchymal transition (biological process, GO:0010718)
- TGFB2: involved in, ISS

positive regulation of gene expression (biological process, GO:0010628)
- Q804M1: involved in, ISS
- A3DTN8: involved in, ISS (has input UniProtKB:F1NJ08; occurs in fibroblast; has input UniProtKB:P08023; occurs in fibroblast)

positive regulation of heart contraction (biological process, GO:0045823)
- TGFB2: involved in, ISS

positive regulation of integrin biosynthetic process (biological process, GO:0045726)
- TGFB2: acts upstream of, ISS

positive regulation of neuron apoptotic process (biological process, GO:0043525)
- TGFB2: involved in, ISS

positive regulation of peptide hormone secretion (biological process, GO:0090277)
- Q14WA7: involved in, ISS

positive regulation of phosphatidylinositol 3-kinase/protein kinase B signal transduction (biological process, GO:0051897)
- TGFB2: involved in, ISS

positive regulation of protein catabolic process (biological process, GO:0045732)
- Q14WA7: involved in, ISS

positive regulation of protein secretion (biological process, GO:0050714)
- TGFB2: involved in, ISS

positive regulation of stress-activated MAPK cascade (biological process, GO:0032874)
- TGFB2: involved in, ISS

positive regulation of timing of catagen (biological process, GO:0051795)
- TGFB2: involved in, ISS

prolactin secretion (biological process, GO:0070459)
- Q4TZY9: involved in, ISS

regulation of cell population proliferation (biological process, GO:0042127)
- TGFB2: involved in, ISS

regulation of transforming growth factor beta2 production (biological process, GO:0032909)
- TGFB2: involved in, ISS

response to insulin-like growth factor stimulus (biological process, GO:1990418)
- Q14WA7: involved in, ISS

response to progesterone (biological process, GO:0032570)
- TGFB2: involved in, ISS

response to wounding (biological process, GO:0009611)
- TGFB2: involved in, ISS

salivary gland morphogenesis (biological process, GO:0007435)
- TGFB2: involved in, ISS

signal transduction (biological process, GO:0007165)
- TGFB2: involved in, ISS

signaling (biological process, GO:0023052)
- TGFB2: involved in, ISS

transforming growth factor beta receptor signaling pathway (biological process, GO:0007179)
- TGFB2: involved in, ISS

wound healing (biological process, GO:0042060)
- A3DTN8: involved in, ISS

extracellular matrix (cellular component, GO:0031012)
- TGFB2: located in, ISS

extracellular region (cellular component, GO:0005576)
- B2ZE76 (Prolactin): located in, ISS
- Q804M1: located in, ISS
- A3DTN3: located in, ISS
- TGFB2: located in, ISS
- MSTN: located in, ISS
- Q4PLT4 (Prolactin): located in, ISS
- Q52PE0 (Prolactin): located in, ISS
